# mmu-miR-767

Organism: Mus musculus
Source: DIANA-TarBase v9

Targets supported by HITS-CLIP (4):
Ccne2, Insr, Zfp292, Suz12
